GO term: division septum site selection
Species: Escherichia coli K-12
Database: Gene Ontology annotations
Description: The process of marking the site where a division septum will form.
Identifier: GO:0000918
Synonyms: selection of site for barrier cell septum biosynthesis; selection of site for barrier cell septum formation; selection of site for division septum formation; septum positioning
Parent terms: is a cytokinetic process; part of division septum assembly
Aspect: biological process
Evidence codes: EXP inferred from experiment; IBA biological aspect of ancestor; IDA direct assay; IMP mutant phenotype

Genes annotated directly (4):
- minC (Z-ring positioning protein MinC): involved in, IMP PMID:10231488; IDA PMID:2645057; IBA
- minD (Z-ring positioning protein MinD): involved in, IDA PMID:10540287; IDA PMID:2645057
- minE (Z-ring positioning protein MinE): involved in, EXP PMID:2645057; IDA PMID:9393861; IBA
- slmA (nucleoid occlusion factor SlmA): acts upstream of or within, IMP PMID:15916962
